# nonprogressive cerebellar ataxia with mental retardation

Organism: Xenopus tropicalis
Source: Alliance of Genome Resources disease annotations
Evidence codes: IEA electronic annotation

An autosomal dominant cerebellar ataxia that is characterized by early onset of nonprogressive cerebellar ataxia, developmental delay, intellectual impairment and cerebellar atrophy, and has material basis in autosomal dominant inheritance of mutation in the CAMTA1 gene.

Associated genes (1):
- camta1 (calmodulin binding transcription activator 1): implicated via orthology, IEA based on CAMTA1 (Hsa)

Identifier: DOID:0050998
Synonyms: CAMTA1-related condition; CAMTA1-RELATED DISORDERS; CANPMR; CECBA; CEREBELLAR DYSFUNCTION WITH VARIABLE COGNITIVE AND BEHAVIORAL ABNORMALITIES; NONPROGRESSIVE CEREBELLAR ATAXIA WITH INTELLECTUAL DISABILITY
Parent terms: is a intellectual disability; is a autosomal dominant cerebellar ataxia
